# seam cell fusion variant

Organism: Caenorhabditis elegans
Source: WormBase phenotype annotations

Variations in the ability of seam cells to fuse to form a continuous syncytium along the body wall late larval development, (separate from the hyp 7 syncytium), compared to control (WormAtlas). Hypodermal seam cells lie along the lateral body wall to form longitudinal stripes of epithelial cells underlying the alae, and are required for alae formation.

Genes whose perturbation gives this phenotype (17):
- rack-1 (Small ribosomal subunit protein RACK1): (RNAi) WBPaper00038356
- xpo-1 (Exportin-1 C-terminal domain-containing protein;Importin N-terminal domain-containing protein): (RNAi) WBPaper00036213
- acn-1 (Inactive angiotensin-converting enzyme-related protein): (RNAi) WBPaper00006295
- cye-1 (G1/S-specific cyclin-E): (allele) WBPaper00029347
- ipla-1 (Intracellular phospholipase A1): (allele) WBPaper00031898
- cuti-1 (Protein cuti-1): (RNAi) WBPaper00033062
- sea-2 (Signal element on autosome protein 2): (RNAi) WBPaper00038300
- elt-1 (GATA-type domain-containing protein;Transcription factor elt-1): (allele) WBPaper00046619
- egl-18 (Putative transcription factor egl-18): (RNAi) WBPaper00004833
- puf-9 (PUM-HD domain-containing protein): (allele) WBPaper00029255; (RNAi) WBPaper00029255
- ref-1 (Regulator of fusion ref-1): (allele) WBPaper00004710
- kin-20 (Casein kinase I isoform delta): (RNAi) WBPaper00024931
- eff-1 (Protein kinase domain-containing protein): (allele) WBPaper00005122
- tim-1 (Protein timeless homolog): (RNAi) WBPaper00024931
- pup-2 (PAP-associated domain-containing protein): (RNAi) WBPaper00035157
- pst-1 (Adenosine 3'-phospho 5'-phosphosulfate transporter 1): (allele) WBPaper00036358
- ceh-16 (Homeobox protein engrailed-like ceh-16): (RNAi) WBPaper00024903

Further genes annotated to more specific terms (20):
ain-1 alg-1 apl-1 cul-1 daf-12 dcr-1 dre-1 F47F6.11 hbl-1 kin-19 let-7 lin-12 lin-29 lin-41 lin-42 nhr-23 nhr-25 rbx-1 rbx-2 skr-1

Identifier: WBPhenotype:0000166
Parent terms: is a cell fusion variant
Child terms with annotated genes: precocious seam cell fusion (17); retarded seam cell fusion (5)
